# zinc ion transmembrane transporter activity (GO:0005385)

Organism: Danio rerio
Source: FishEnrichr library GO Molecular Function 2018
Set type: genes annotated to a Gene Ontology molecular function

Genes (20):
- slc30a7 (solute carrier family 30 member 7)
- slc30a2 (solute carrier family 30 member 2)
- slc39a11 (solute carrier family 39, member 11)
- slc30a8 (solute carrier family 30 member 8)
- slc39a4 (solute carrier family 39 member 4)
- slc39a14 (solute carrier family 39 member 14)
- slc39a1 (solute carrier family 39 member 1)
- slc30a4 (solute carrier family 30 member 4)
- slc39a13 (solute carrier family 39 member 13)
- slc39a10 (solute carrier family 39 member 10)
- slc39a7 (solute carrier family 39 member 7)
- slc30a9 (solute carrier family 30 member 9)
- slc30a6 (solute carrier family 30 member 6)
- slc39a3 (solute carrier family 39 member 3)
- slc39a8 (solute carrier family 39 member 8)
- slc39a9 (solute carrier family 39 member 9)
- slc30a1a (solute carrier family 30 member 1a)
- slc39a5 (solute carrier family 39 member 5)
- slc30a5 (solute carrier family 30 member 5)
- slc39a6 (solute carrier family 39 member 6)
